Organism: Mus musculus
Source: Alliance of Genome Resources disease annotations
Evidence codes: IEA electronic annotation

Associated genes (6):
- Chi3l1 (chitinase 3 like 1): marker via orthology, IEA based on CHI3L1 (Hsa)
- Ext1 (exostosin glycosyltransferase 1): marker via orthology, IEA based on EXT1 (Hsa)
- Col2a1 (collagen, type II, alpha 1): implicated via orthology, IEA based on COL2A1 (Hsa)
- Fgfr3 (fibroblast growth factor receptor 3): marker via orthology, IEA based on Fgfr3 (Rno)
- Taf15 (TATA-box binding protein associated factor 15): implicated via orthology, IEA based on TAF15 (Hsa)
- Mtor (mechanistic target of rapamycin kinase): implicated via orthology, IEA based on Mtor (Rno)

Further genes annotated to more specific terms (1):
- Nr4a3 (nuclear receptor subfamily 4, group A, member 3)

Disease: chondrosarcoma
A bone sarcoma that has material basis in cells derived from transformed cells that produce cartilage.
Identifier: DOID:3371
Synonyms: cartilaginous cancer; chondrosarcoma of bone; chondrosarcomas; primary chondrosarcoma of the bone
Parent terms: is a bone sarcoma
Child terms with annotated genes: extraskeletal myxoid chondrosarcoma (1)
